GO term: UDP-glycosyltransferase activity
Species: Gallus gallus
Database: Gene Ontology annotations
Description: Catalysis of the transfer of a glycosyl group from a UDP-sugar to a small hydrophobic molecule.
Identifier: GO:0008194
Parent terms: is a glycosyltransferase activity
Child terms with annotated genes: acetylglucosaminyltransferase activity (40); acetylgalactosaminyltransferase activity (25); glucuronosyltransferase activity (16); UDP-galactosyltransferase activity (18); UDP-glucosyltransferase activity (11); UDP-xylosyltransferase activity (9); hyaluronan synthase activity (2)
Aspect: molecular function
Evidence codes: IBA biological aspect of ancestor; IEA electronic annotation

Genes annotated directly: enables, IEA (9):
A0A8V0XIN6, GLT8D1, GLT8D2, LARGE1, LARGE2, UGT1A1, UGT2A1, UGT8, UGT8L

Genes annotated directly: enables, IBA (4):
B3GALNT2 B3GNT3 B3GNT7 B3GNT9

Further genes annotated to more specific terms (100):
- A0A1D5P9Q8
- A0A1L1RT72
- A0A8V1A1P7
- A4GALT (alpha 1,4-galactosyltransferase)
- A4GNT (alpha-1,4-N-acetylglucosaminyltransferase)
- ALG13 (ALG13, UDP-N-acetylglucosaminyltransferase subunit)
- ALG5 (ALG5 dolichyl-phosphate beta-glucosyltransferase)
- B3GALNT1 (beta-1,3-N-acetylgalactosaminyltransferase 1)
- B3GALT1 (beta-1,3-galactosyltransferase 1)
- B3GALT2 (beta-1,3-galactosyltransferase 2)
- B3GALT5 (beta-1,3-galactosyltransferase 5)
- B3GALT6 (beta-1,3-galactosyltransferase 6)
- B3GAT1 (beta-1,3-glucuronyltransferase 1)
- B3GAT1L (beta-1,3-glucuronyltransferase 1 like)
- B3GAT3 (beta-1,3-glucuronyltransferase 3)
- B3GLCT (beta 3-glucosyltransferase)
- B3GNT2 (UDP-GlcNAc:betaGal beta-1,3-N-acetylglucosaminyltransferase 2)
- B3GNT4 (UDP-GlcNAc:betaGal beta-1,3-N-acetylglucosaminyltransferase 4)
- B3GNT5 (UDP-GlcNAc:betaGal beta-1,3-N-acetylglucosaminyltransferase 5)
- B4GALNT3 (beta-1,4-N-acetyl-galactosaminyltransferase 3)
- B4GALNT4 (beta-1,4-N-acetyl-galactosaminyltransferase 4)
- B4GALT1 (beta-1,4-galactosyltransferase 1)
- B4GALT2 (beta-1,4-galactosyltransferase 2)
- B4GALT3 (beta-1,4-galactosyltransferase 3)
- B4GALT4 (beta-1,4-galactosyltransferase 4)
- B4GALT5 (beta-1,4-galactosyltransferase 5)
- B4GALT6 (beta-1,4-galactosyltransferase 6)
- B4GALT7 (beta-1,4-galactosyltransferase 7)
- C1GALT1 (core 1 synthase, glycoprotein-N-acetylgalactosamine 3-beta-galactosyltransferase 1)
- CHPF (chondroitin polymerizing factor)
- CHPF2 (chondroitin polymerizing factor 2)
- CHSY1 (chondroitin sulfate synthase 1)
- CHSY3 (chondroitin sulfate synthase 3)
- COLGALT1 (collagen beta(1-O)galactosyltransferase 1)
- COLGALT2 (collagen beta(1-O)galactosyltransferase 2)
- CSGALNACT1 (chondroitin sulfate N-acetylgalactosaminyltransferase 1)
- CSGALNACT2 (chondroitin sulfate N-acetylgalactosaminyltransferase 2)
- EOGT (EGF domain specific O-linked N-acetylglucosamine transferase)
- EXT1 (exostosin glycosyltransferase 1)
- EXT2 (exostosin glycosyltransferase 2)
- EXTL1 (exostosin like glycosyltransferase 1)
- EXTL2 (exostosin like glycosyltransferase 2)
- EXTL3 (exostosin like glycosyltransferase 3)
- GALNT1 (polypeptide N-acetylgalactosaminyltransferase 1)
- GALNT10 (polypeptide N-acetylgalactosaminyltransferase 10)
- GALNT11 (polypeptide N-acetylgalactosaminyltransferase 11)
- GALNT12 (polypeptide N-acetylgalactosaminyltransferase 12)
- GALNT13 (polypeptide N-acetylgalactosaminyltransferase 13)
- GALNT14 (polypeptide N-acetylgalactosaminyltransferase 14)
- GALNT15 (polypeptide N-acetylgalactosaminyltransferase 15)
- GALNT16 (polypeptide N-acetylgalactosaminyltransferase 16)
- GALNT2 (polypeptide N-acetylgalactosaminyltransferase 2)
- GALNT3 (polypeptide N-acetylgalactosaminyltransferase 3)
- GALNT6 (polypeptide N-acetylgalactosaminyltransferase 6)
- GALNT7 (polypeptide N-acetylgalactosaminyltransferase 7)
- GALNT9 (polypeptide N-acetylgalactosaminyltransferase 9)
- GALNTL6 (polypeptide N-acetylgalactosaminyltransferase-like 6)
- GBGT1 (globoside alpha-1,3-N-acetylgalactosaminyltransferase 1)
- GCNT1 (glucosaminyl (N-acetyl) transferase 1)
- GCNT2 (glucosaminyl (N-acetyl) transferase 2)
- GCNT4 (glucosaminyl (N-acetyl) transferase 4, core 2)
- GCNT7 (glucosaminyl (N-acetyl) transferase family member 7)
- GXYLT1 (glucoside xylosyltransferase 1)
- GXYLT2 (glucoside xylosyltransferase 2)
- GYG1 (glycogenin 1)
- GYG2 (glycogenin 2)
- GYS2 (glycogen synthase 2)
- HAS2 (hyaluronan synthase 2)
- HAS3 (hyaluronan synthase 3)
- HEXA (hexosaminidase subunit alpha)
- HEXB (hexosaminidase subunit beta)
- KDELC1 (KDEL motif containing 1)
- KDELC2 (KDEL motif containing 2)
- LFNG (LFNG O-fucosylpeptide 3-beta-N-acetylglucosaminyltransferase)
- MFNG (MFNG O-fucosylpeptide 3-beta-N-acetylglucosaminyltransferase)
- MGAT2 (alpha-1,6-mannosyl-glycoprotein 2-beta-N-acetylglucosaminyltransferase)
- MGAT3 (beta-1,4-mannosyl-glycoprotein 4-beta-N-acetylglucosaminyltransferase)
- MGAT4A (alpha-1,3-mannosyl-glycoprotein 4-beta-N-acetylglucosaminyltransferase A)
- MGAT4B (alpha-1,3-mannosyl-glycoprotein 4-beta-N-acetylglucosaminyltransferase B)
- MGAT4C (MGAT4 family member C)
- MGAT4D (alpha-1,3-mannosyl-glycoprotein 4-beta-N-acetylglucosaminyltransferase D)
- MGAT4F (alpha-1,3-mannosyl-glycoprotein 4-beta-N-acetylglucosaminyltransferase F)
- MGAT5 (alpha-1,6-mannosylglycoprotein 6-beta-N-acetylglucosaminyltransferase)
- MGAT5B (alpha-1,6-mannosylglycoprotein 6-beta-N-acetylglucosaminyltransferase B)
- OGT (O-linked N-acetylglucosamine (GlcNAc) transferase)
- PIGA (phosphatidylinositol glycan anchor biosynthesis class A)
- PIGP (phosphatidylinositol glycan anchor biosynthesis class P)
- PIGY (phosphatidylinositol glycan anchor biosynthesis class Y)
- POGLUT1 (protein O-glucosyltransferase 1)
- POMGNT1 (protein O-linked mannose N-acetylglucosaminyltransferase 1 (beta 1,2-))
- POMGNT2 (protein O-linked mannose N-acetylglucosaminyltransferase 2 (beta 1,4-))
- RFNG (RFNG O-fucosylpeptide 3-beta-N-acetylglucosaminyltransferase)
- RXYLT1 (ribitol xylosyltransferase 1)
- UGCG (UDP-glucose ceramide glucosyltransferase)
- UGGT1 (UDP-glucose glycoprotein glucosyltransferase 1)
- UGGT2 (UDP-glucose glycoprotein glucosyltransferase 2)
- WBSCR17 (Williams-Beuren syndrome chromosome region 17)
- XXYLT1 (xyloside xylosyltransferase 1)
- XYLT1 (xylosyltransferase 1)
- XYLT2 (xylosyltransferase 2)
